Gene set: gradient
Species: Homo sapiens
Database: Harmonizome dataset GeneRIF Biological Term Annotations
Set type: biological term
Association: gene-biological term associations from literature-supported statements describing functions of genes
Measurement: association by literature curation

Genes (84):
- ADIPOQ (adiponectin, C1Q and collagen domain containing)
- ADORA3 (adenosine A3 receptor)
- AGR2 (anterior gradient 2, protein disulphide isomerase family member)
- APOBEC3G (apolipoprotein B mRNA editing enzyme catalytic subunit 3G)
- APOE (apolipoprotein E)
- ATP1A3 (ATPase Na+/K+ transporting subunit alpha 3)
- AURKB (aurora kinase B)
- BMP2 (bone morphogenetic protein 2)
- BMP4 (bone morphogenetic protein 4)
- BMP7 (bone morphogenetic protein 7)
- CA2 (carbonic anhydrase 2)
- CCL26 (C-C motif chemokine ligand 26)
- CDH1 (cadherin 1)
- CHGA (chromogranin A)
- CRP (C-reactive protein)
- CX3CL1 (C-X3-C motif chemokine ligand 1)
- CX3CR1 (C-X3-C motif chemokine receptor 1)
- CXCL10 (C-X-C motif chemokine ligand 10)
- CXCL11 (C-X-C motif chemokine ligand 11)
- CXCL12 (C-X-C motif chemokine ligand 12)
- CXCL8 (C-X-C motif chemokine ligand 8)
- CXCR4 (C-X-C motif chemokine receptor 4)
- DOCK2 (dedicator of cytokinesis 2)
- DRD1 (dopamine receptor D1)
- EFNA2 (ephrin A2)
- EPHA6 (EPH receptor A6)
- F8 (coagulation factor VIII)
- FCGRT (Fc gamma receptor and transporter)
- FOLR1 (folate receptor alpha)
- GH1 (growth hormone 1)
- GJB2 (gap junction protein beta 2)
- HFE (homeostatic iron regulator)
- HIF1A (hypoxia inducible factor 1 subunit alpha)
- HMOX2 (heme oxygenase 2)
- HSP90AB1 (heat shock protein 90 alpha family class B member 1)
- IDO1 (indoleamine 2,3-dioxygenase 1)
- KIT (KIT proto-oncogene, receptor tyrosine kinase)
- KPNB1 (karyopherin subunit beta 1)
- LGALS3 (galectin 3)
- LMNA (lamin A/C)
- LYN (LYN proto-oncogene, Src family tyrosine kinase)
- MAPT (microtubule associated protein tau)
- MECP2 (methyl-CpG binding protein 2)
- MUC5AC (mucin 5AC, oligomeric mucus/gel-forming)
- NOS1 (nitric oxide synthase 1)
- NOTCH4 (notch receptor 4)
- NPPA (natriuretic peptide A)
- NPPB (natriuretic peptide B)
- NRAS (NRAS proto-oncogene, GTPase)
- P2RY2 (purinergic receptor P2Y2)
- PAX5 (paired box 5)
- PDE4D (phosphodiesterase 4D)
- PDGFRB (platelet derived growth factor receptor beta)
- PRDM1 (PR/SET domain 1)
- RAC1 (Rac family small GTPase 1)
- RAC2 (Rac family small GTPase 2)
- RAN (RAN, member RAS oncogene family)
- RHAG (Rh associated glycoprotein)
- S100B (S100 calcium binding protein B)
- SERPINE1 (serpin family E member 1)
- SLC12A2 (solute carrier family 12 member 2)
- SLC15A2 (solute carrier family 15 member 2)
- SLC16A1 (solute carrier family 16 member 1)
- SLC1A4 (solute carrier family 1 member 4)
- SLC22A5 (solute carrier family 22 member 5)
- SLC29A4 (solute carrier family 29 member 4)
- SLC2A1 (solute carrier family 2 member 1)
- SLC3A1 (solute carrier family 3 member 1)
- SLC44A1 (solute carrier family 44 member 1)
- SLC47A1 (solute carrier family 47 member 1)
- SLC7A9 (solute carrier family 7 member 9)
- SLC9A1 (solute carrier family 9 member A1)
- SLIT2 (slit guidance ligand 2)
- SOD2 (superoxide dismutase 2)
- SPHK1 (sphingosine kinase 1)
- SRC (SRC proto-oncogene, non-receptor tyrosine kinase)
- STAT1 (signal transducer and activator of transcription 1)
- STX2 (syntaxin 2)
- SUV39H1 (SUV39H1 histone lysine methyltransferase)
- TNFSF10 (TNF superfamily member 10)
- TP53 (tumor protein p53)
- VEGFA (vascular endothelial growth factor A)
- VWF (von Willebrand factor)
- WNK1 (WNK lysine deficient protein kinase 1)
